# siRNA binding

Organism: Sus scrofa
Source: Gene Ontology annotations
Aspect: molecular function
Evidence codes: IBA biological aspect of ancestor; IEA electronic annotation; ISS sequence or structural similarity

Binding to a small interfering RNA, a 21-23 nucleotide RNA that is processed from double stranded RNA (dsRNA) by an RNAse enzyme.

Genes annotated directly (5):
- ARB2A (ARB2 cotranscriptional regulator A): contributes to, IBA
- LOC100522163 (putative protein ARB2BP): contributes to, IBA
- PRKRA (protein activator of interferon induced protein kinase EIF2AK2): enables, IBA
- TARBP2 (TARBP2 subunit of RISC loading complex): enables, IEA; IBA
- TLR9 (toll like receptor 9): enables, ISS; IEA

Genes annotated directly: enables, IEA (7):
AGO2 DHX9 DICER1 FMR1 MBD2 MECP2 TLR7

Identifier: GO:0035197
Synonyms: small interfering RNA binding
Parent terms: is a regulatory RNA binding
